Organism: Gallus gallus
Source: Gene Ontology annotations
Aspect: biological process
Evidence codes: IDA direct assay; IEA electronic annotation; IMP mutant phenotype; ISS sequence or structural similarity

Genes annotated directly (4):
- ALCAM: involved in, IDA PMID:1931049
- CDH2 (cadherin 2): involved in, IMP (results in formation of trigeminal placode complex) PMID:19934013; IMP (occurs in myoblast) PMID:9548728
- MPZ (myelin protein zero): involved in, IEA; ISS
- NRP1 (neuropilin 1): involved in, IDA PMID:7601310

Further genes annotated to more specific terms (4):
- CTAGE1 (cutaneous T-cell lymphoma-associated antigen 1)
- BMPR1B (bone morphogenetic protein receptor type 1B)
- CDH7 (cadherin 7)
- SOX9 (SRY-box 9)

GO term: cell aggregation
The clustering together and adhesion of initially separate cells to form an aggregate. Examples include the clustering of unicellular organisms or blood cells in suspension and the condensation of mesenchymal cells during cartilage formation.
Identifier: GO:0098743
Parent terms: is a cellular process
Child terms with annotated genes: cartilage condensation (5)
